GO term: mitochondrial chromosome packaging
Species: Candida albicans SC5314
Database: Gene Ontology annotations
Description: A process in which mitochondrial chromosomal DNA and associated proteins organize into a compact, orderly structure.
Identifier: GO:0090139
Synonyms: mitochondrial DNA packaging
Parent terms: is a chromosome organization
Aspect: biological process
Evidence codes: IDA direct assay

Genes annotated directly (1):
- GCF1 (Gcf1p): acts upstream of or within, IDA PMID:37207342
